GOBP_MYOBLAST_FUSION
Mus musculus, MSigDB 2026.2.Mm, GO biological process

myoblast fusion

Exact source: GO:0007520

Members (100):
- Gdf15 (growth differentiation factor 15)
- Fer1l5 (fer-1 like family member 5)
- Adgrb3 (adhesion G protein-coupled receptor B3)
- Mymx (myomixer, myoblast fusion factor)
- Rpl37a (ribosomal protein L37a)
- Rplp1 (ribosomal protein lateral stalk subunit P1)
- Rpl37 (ribosomal protein L37)
- Rpl15 (ribosomal protein L15)
- Il36g (interleukin 36G)
- Tnfsf14 (tumor necrosis factor (ligand) superfamily, member 14)
- Cxcl9 (C-X-C motif chemokine ligand 9)
- Rpl14 (ribosomal protein L14)
- Rpl11 (ribosomal protein L11)
- Rpl35 (ribosomal protein L35)
- Capn2 (calpain 2)
- Rpl26 (ribosomal protein L26)
- Rpl23 (ribosomal protein L23)
- Flt3l (FMS-like tyrosine kinase 3 ligand)
- Rpl8 (ribosomal protein L8)
- Cav3 (caveolin 3)
- Rpl7 (ribosomal protein L7)
- Neo1 (neogenin)
- Rpl10a (ribosomal protein L10A)
- Itgb1 (integrin beta 1 (fibronectin receptor beta))
- Ehd1 (EH-domain containing 1)
- Rpl34 (ribosomal protein L34)
- Pitx2 (paired-like homeodomain transcription factor 2)
- Rpl35a (ribosomal protein L35A)
- Rpl21 (ribosomal protein L21)
- Gsk3b (glycogen synthase kinase 3 beta)
- Rpl13a (ribosomal protein L13A)
- Rplp2 (ribosomal protein lateral stalk subunit P2)
- Rpl6 (ribosomal protein L6)
- Igfn1 (immunoglobulin-like and fibronectin type III domain containing 1)
- Myog (myogenin)
- Plekho1 (pleckstrin homology domain containing O1)
- Cacna1s (calcium channel, voltage-dependent, L type, alpha 1S subunit)
- Nfatc2 (nuclear factor of activated T cells, cytoplasmic, calcineurin dependent 2)
- Ntn3 (netrin 3)
- Rpl29 (ribosomal protein L29)
- Rpl7a (ribosomal protein L7A)
- Rpl10 (ribosomal protein L10)
- Rpl23a (ribosomal protein L23A)
- Dock1 (dedicator of cytokinesis 1)
- Cxcl12 (C-X-C motif chemokine ligand 12)
- Rpl19 (ribosomal protein L19)
- Ccl8 (C-C motif chemokine ligand 8)
- Rpl4 (ribosomal protein L4)
- Tmem182 (transmembrane protein 182)
- Tanc1 (tetratricopeptide repeat, ankyrin repeat and coiled-coil containing 1)
- Ins2 (insulin II)
- Adamts5 (ADAM metallopeptidase with thrombospondin type 1 motif 5)
- Il4 (interleukin 4)
- Wnt1 (WNT family member 1)
- Rpl38 (ribosomal protein L38)
- Rpl17 (ribosomal protein L17)
- Rpl9 (ribosomal protein L9)
- Adgrb1 (adhesion G protein-coupled receptor B1)
- Cflar (CASP8 and FADD-like apoptosis regulator)
- Uba52 (ubiquitin A-52 residue ribosomal protein fusion product 1)
- Dyrk1b (dual-specificity tyrosine phosphorylation regulated kinase 1b)
- Rpl39 (ribosomal protein L39)
- Mymk (myomaker, myoblast fusion factor)
- Nphs1 (nephrosis 1, nephrin)
- Cd9 (CD9 antigen)
- Rpl28 (ribosomal protein L28)
- Ehd2 (EH-domain containing 2)
- Rpl36 (ribosomal protein L36)
- Cd53 (CD53 antigen)
- Cdon (cell adhesion associated, oncogene regulated)
- Rplp0 (ribosomal protein lateral stalk subunit P0)
- Il4ra (interleukin 4 receptor, alpha)
- Rpl36a (ribosomal protein L36A)
- Rpl18 (ribosomal protein L18)
- Adamts15 (ADAM metallopeptidase with thrombospondin type 1 motif 15)
- Myod1 (myogenic differentiation 1)
- Ripor2 (RHO family interacting cell polarization regulator 2)
- Rpl32 (ribosomal protein L32)
- Synb (syncytin b)
- Cxcl10 (C-X-C motif chemokine ligand 10)
- Rpl18a (ribosomal protein L18A)
- Mapk14 (mitogen-activated protein kinase 14)
- Dock2 (dedicator of cyto-kinesis 2)
- Rpl41 (ribosomal protein L41)
- Ptgfrn (prostaglandin F2 receptor negative regulator)
- Rpl13 (ribosomal protein L13)
- Rpl24 (ribosomal protein L24)
- Myh9 (myosin, heavy polypeptide 9, non-muscle)
- Rpl27 (ribosomal protein L27)
- Scgb3a1 (secretoglobin, family 3A, member 1)
- Rpl27a (ribosomal protein L27A)
- Rpl12 (ribosomal protein L12)
- Rpl31 (ribosomal protein L31)
- Syna (syncytin a)
- Cd81 (CD81 antigen)
- Rpl3l (ribosomal protein L3-like)
- Rpl30 (ribosomal protein L30)
- Rpl5 (ribosomal protein L5)
- Casp1 (caspase 1)
- Dock5 (dedicator of cytokinesis 5)
